Organism: Drosophila melanogaster
Source: Alliance of Genome Resources disease annotations
Evidence codes: IEA electronic annotation

Associated genes (53):
- alpha-Cat (alpha Catenin): marker via orthology, IEA based on CTNNA1 (Hsa)
- arm (armadillo): marker via orthology, IEA based on CTNNB1 (Hsa)
- ATP7 (ATP7): marker via orthology, IEA based on ATP7B (Hsa)
- btl (breathless): marker via orthology, IEA based on FGFR2 (Hsa)
- Cdk2 (Cyclin-dependent kinase 2): marker via orthology, IEA based on CDK2 (Hsa) | implicated via orthology, IEA based on CDK2 (Hsa)
- Cdk4 (Cyclin-dependent kinase 4): marker via orthology, IEA based on CDK4 (Hsa)
- CG4467 (uncharacterized protein): marker via orthology, IEA based on LNPEP (Hsa)
- CG9095 (uncharacterized protein): implicated via orthology, IEA based on CD46 (Hsa) | marker via orthology, IEA based on CD46 (Hsa)
- CycD (Cyclin D): implicated via orthology, IEA based on CCND2 (Hsa)
- CycE (Cyclin E): marker via orthology, IEA based on CCNE1 (Hsa)
- Dad (Daughters against dpp): implicated via orthology, IEA based on SMAD6 (Hsa), SMAD7 (Hsa)
- dap (dacapo): marker via orthology, IEA based on CDKN1B (Hsa)
- Det (Deterin): marker via orthology, IEA based on BIRC5 (Hsa)
- Diap1 (Death-associated inhibitor of apoptosis 1): implicated via orthology, IEA based on XIAP (Hsa)
- Diap2 (Death-associated inhibitor of apoptosis 2): implicated via orthology, IEA based on XIAP (Hsa)
- Dif (Dorsal-related immunity factor): marker via orthology, IEA based on RELA (Hsa)
- dl (dorsal): marker via orthology, IEA based on RELA (Hsa)
- dnc (dunce): marker via orthology, IEA based on Pde4d (Rno)
- Drip (drip): marker via orthology, IEA based on Aqp5 (Rno)
- Dsor1 (Downstream of raf1): marker via orthology, IEA based on Map2k1 (Rno) | implicated via orthology, IEA based on MAP2K1 (Hsa), MAP2K2 (Hsa)
- Egfr (Epidermal growth factor receptor): marker via orthology, IEA based on EGFR (Hsa), ERBB2 (Hsa), ERBB3 (Hsa), ERBB4 (Hsa); IEA based on EGFR (Hsa); IEA based on ERBB3 (Hsa)
- Eglp1 (Entomoglyceroporin 1): marker via orthology, IEA based on Aqp5 (Rno)
- Eglp2 (Entomoglyceroporin 2): marker via orthology, IEA based on Aqp5 (Rno)
- Eglp3 (Entomoglyceroporin 3): marker via orthology, IEA based on Aqp5 (Rno)
- Eglp4 (Entomoglyceroporin 4): marker via orthology, IEA based on Aqp5 (Rno)
- Fas3 (Fasciclin 3): implicated via orthology, IEA based on CADM1 (Hsa)
- gskt (gasket): marker via orthology, IEA based on GSK3B (Hsa)
- HDAC1 (Histone deacetylase 1): marker via orthology, IEA based on HDAC1 (Hsa), HDAC2 (Hsa)
- htl (heartless): marker via orthology, IEA based on FGFR2 (Hsa)
- Lgr1 (Leucine-rich repeat-containing G protein-coupled receptor 1): implicated via orthology, IEA based on FSHR (Hsa) | marker via orthology, IEA based on LHCGR (Hsa)
- lok (loki): implicated via orthology, IEA based on CHEK2 (Hsa)
- MCPH1 (Microcephalin): marker via orthology, IEA based on MCPH1 (Hsa)
- Np (Notopleural): marker via orthology, IEA based on ST14 (Hsa)
- p53 (p53): implicated via orthology, IEA based on TP73 (Hsa); IEA based on TP63 (Hsa) | marker via orthology, IEA based on TP73 (Hsa)
- Pak (p21-activated kinase): implicated via orthology, IEA based on PAK1 (Hsa)
- Patr-1 (Protein associated with topo II related - 1): implicated via orthology, IEA based on Patl2 (Mmu)
- Phb1 (Prohibitin 1): implicated via orthology, IEA based on PHB1 (Hsa)
- Prip (prip): marker via orthology, IEA based on Aqp5 (Rno)
- Pvr (PDGF- and VEGF-receptor related): marker via orthology, IEA based on FLT1 (Hsa), KDR (Hsa), PDGFRA (Hsa), PDGFRB (Hsa); IEA based on KIT (Hsa), PDGFRA (Hsa) | implicated via orthology, IEA based on FLT1 (Hsa)
- Raf (Raf oncogene): implicated via orthology, IEA based on BRAF (Hsa)
- Ras85D (Ras oncogene at 85D): marker via orthology, IEA based on HRAS (Hsa) | implicated via orthology, IEA based on KRAS (Hsa)
- Rbf2 (Retinoblastoma-family protein 2): implicated via orthology, IEA based on RB1 (Hsa) | marker via orthology, IEA based on RB1 (Hsa)
- Sb (Stubble): marker via orthology, IEA based on ST14 (Hsa)
- SF2 (Splicing factor 2): marker via orthology, IEA based on SRSF1 (Hsa)
- sgg (shaggy): marker via orthology, IEA based on GSK3B (Hsa)
- Skp2 (S-phase kinase-associated protein 2): marker via orthology, IEA based on SKP2 (Hsa)
- spel1 (spellchecker1): marker via orthology, IEA based on MSH2 (Hsa)
- St1 (Sulfotransferase 1): implicated via orthology, IEA based on SULT1A1 (Hsa)
- St3 (Sulfotransferase 3): implicated via orthology, IEA based on SULT1A1 (Hsa)
- Timp (Tissue inhibitor of metalloproteases): marker via orthology, IEA based on TIMP3 (Hsa)
- Top2 (Topoisomerase 2): marker via orthology, IEA based on TOP2A (Hsa)
- wit (wishful thinking): marker via orthology, IEA based on AMHR2 (Hsa)
- Xpd (Xeroderma pigmentosum D): implicated via orthology, IEA based on ERCC2 (Hsa)

Further genes annotated to more specific terms (252):
Ilk, DIP-lambda, Fancm, epsilonTry, Crk, Rho1, trr, armi, Fak, Sox100B, Fit1, CG3795, slp1, agt, AnxB11, Pten, CG32277, mre11, Polr3H, Idgf3, awd, capt, GstT3, Dis3, GstT1,
Rbp1, Ugt49B2, Cyp12a5, Ugt302K1, SA1, lwr, Rbp1-like, Ccn, bnl, SA2, Idgf1, polo, ldd, Wdr33, vn, betaTub85D, Nrg, gammaTry, Try29F, Cyp12e1, Rrp6, Fs, Mlh1, Msh6, Cyp12a4,
Mgstl, Apc2, CG8299, Rrp1, Cyp4ad1, CG3803, Rad51D, Mdr50, Fit2, CG43366, bi, if, CG16998, ftz-f1, DIP-zeta, HDAC3, CG32271, hop, Idgf4, alphaTry, Ogg1, CG5989, Psi, sima, disco,
Bsg, run, DIP-epsilon, SPARC, DIP-theta, DIP-kappa, eIF2Bgamma, Cyp12b2, CG7054, Tsp66E, mt:Cyt-b, dia, CG5412, spn-D, CycB, salr, Akt, Cyp4d2, spok, EcR, 14-3-3zeta, Hr96, Nasp, foxo, CtBP,
CG31954, DIP-iota, Lkb1, nbs, Snmp2, Med, betaTub97EF, deltaTry, Mtch, eIF2Bbeta, Fmr1, Spn88Eb, scw, DIP-eta, Dys, CG17919, spn-A, Brd7-9, Nlp, betaTry, eEF1alpha2, Idgf6, RunxA, Spn88Ea, ARY,
Pebp1, Ama, Nos, Cht7, Oatp33Ea, Octbeta3R, Hmgcr, DIP-beta, CG32270, inaC, Cyp301a1, CG30031, TSG101, Shmt, so, Oatp58Da, Smox, yki, eIF2Balpha, Pkc53E, mRpS22, Mkk4, CG7724, DIP-gamma, CG10298,
Cbs, Dop1R2, Cht9, Calr, Sod2, gbb, hdm, PolE1, tkv, GstT4, Ercc1, Cyp4d1, Mdr49, tai, Fas2, Cyp4g1, Ser12, betaTub60D, Ddr, unc-104, disco-r, PolG1, Dop2R, Idgf5, CG43658,
CG41520, tos, CycG, Tsp96F, DIP-alpha, Octbeta2R, AlaRS-m, piwi, Oatp58Dc, Ugt35C1, Ranbp21, Cyp12d1-d, CG31704, spo, WDR79, osa, eEF1alpha1, HtrA2, Oatp58Db, CG10226, Cftr, Spn85F, aurA, Spn28Dc, Pms2,
Idgf2, CG30025, Ets98B, Fancl, Snmp1, CG12951, eIF2Bepsilon, mus301, Xrcc2, mRpL50, rec, Brca2, betaTub56D, ple, salm, CG6180, aPKC, CG17571, RunxB, lic, asp, CG32536, CG10638, Daxx, GstT2,
CG33178, CG32808, jar, pan, CG33177, Nup107, TER94, Apc, CG16749, Cyp4p1, eIF2Bdelta, Cht10, Cyp12d1-p, Mdr65, BBS9, smal, scny, Cyp12c1, park, Cyp312a1, ATPsynbeta, Pka-R2, Cyp49a1, CG14780, CG17239,
dmrt93B, CG9436

Disease: ovarian disease
A female reproductive system disease that is located in the ovary.
Identifier: DOID:1100
Synonyms: ovarian diseases
Parent terms: is a gonadal disease; is a Adnexal Diseases
Child terms with annotated genes: leukoencephalopathy with vanishing white matter (5); progressive leukoencephalopathy with ovarian failure (1); acromesomelic dysplasia 3 (1); ovarian dysfunction (30); ovarian cyst (26); ovarian hyperstimulation syndrome (6); Ovarian Neoplasms (198); Primary Ovarian Failure (43)
